unc-55 (Nuclear hormone receptor unc-55)
Caenorhabditis elegans, TransmiR v3, ChIP-seq

Level 1: binding at a predicted promoter (47):
cel-mir-1819, cel-mir-1824, cel-mir-1828, cel-mir-1829b, cel-mir-1830, cel-mir-1832a, cel-mir-2212, cel-mir-2216, cel-mir-2221, cel-mir-229, cel-mir-230, cel-mir-239a, cel-mir-243, cel-mir-246, cel-mir-249, cel-mir-35, cel-mir-354, cel-mir-356a, cel-mir-36, cel-mir-37, cel-mir-38, cel-mir-39, cel-mir-40, cel-mir-41, cel-mir-48,
cel-mir-4920, cel-mir-4938, cel-mir-51, cel-mir-52, cel-mir-53, cel-mir-5549, cel-mir-5550, cel-mir-5595, cel-mir-60, cel-mir-64, cel-mir-65, cel-mir-66, cel-mir-788, cel-mir-8186-1, cel-mir-8192, cel-mir-8205, cel-mir-8206, cel-mir-8209, cel-mir-8211, cel-mir-84, cel-mir-86, cel-mir-90

Level 2: binding at a promoter supported by high-throughput data (7):
cel-let-7, cel-mir-2215, cel-mir-241, cel-mir-54, cel-mir-55, cel-mir-56, cel-mir-8186-2
